# Elongation arrest and recovery

Organism: Homo sapiens
Source: Harmonizome dataset Reactome Pathways 2014
Set type: pathway

Genes (31):
- CCNT1 (cyclin T1)
- CCNT2 (cyclin T2)
- CDK9 (cyclin dependent kinase 9)
- CTDP1 (CTD phosphatase 1)
- ELL (elongation factor for RNA polymerase II)
- ELOA (elongin A)
- ELOB (elongin B)
- ELOC (elongin C)
- GTF2F1 (general transcription factor IIF subunit 1)
- GTF2F2 (general transcription factor IIF subunit 2)
- NELFA (negative elongation factor complex member A)
- NELFB (negative elongation factor complex member B)
- NELFCD (negative elongation factor complex member C/D)
- NELFE (negative elongation factor complex member E)
- POLR2A (RNA polymerase II subunit A)
- POLR2B (RNA polymerase II subunit B)
- POLR2C (RNA polymerase II subunit C)
- POLR2D (RNA polymerase II subunit D)
- POLR2E (RNA polymerase II, I and III subunit E)
- POLR2F (RNA polymerase II, I and III subunit F)
- POLR2G (RNA polymerase II subunit G)
- POLR2H (RNA polymerase II, I and III subunit H)
- POLR2I (RNA polymerase II subunit I)
- POLR2J (RNA polymerase II subunit J)
- POLR2K (RNA polymerase II, I and III subunit K)
- POLR2L (RNA polymerase II, I and III subunit L)
- SSRP1 (structure specific recognition protein 1)
- SUPT16H (SPT16 homolog, facilitates chromatin remodeling subunit)
- SUPT4H1 (SPT4 homolog, DSIF elongation factor subunit)
- SUPT5H (SPT5 homolog, DSIF elongation factor subunit)
- TCEA1 (transcription elongation factor A1)

Link: http://www.reactome.org/PathwayBrowser/#/R-HSA-112387
